# PMC8986528-41586 2022 4598 MOESM11 ESM.xlsx-Extended Data Fig 6m-NOL9 KD Downreg AR

Organism: Homo sapiens
Source: Enrichr library Rummagene transcription factors
Set type: gene sets mined from supplementary tables of open-access papers
Resource: https://rummagene.com/

Genes (21):
BEND5, C1QTNF6, DHCR24, DHCR7, GM2A, HMGCS1, HMOX1, IDH1, INSIG1, IQCN, LDLR, MSMO1, MVK, OPRK1, SCD, SEMA3G, SQLE, TCP11L2, TMIE, TSPAN33, ZNF281

Study: PMC8986528
